GO term: AP-3 adaptor complex
Species: Mus musculus
Database: Gene Ontology annotations
Description: A heterotetrameric AP-type membrane coat adaptor complex that consists of beta3, delta, mu3 and sigma3 subunits and is found associated with endosomal membranes. AP-3 does not appear to associate with clathrin in all organisms. In at least humans, the AP-3 complex can be heterogeneric due to the existence of multiple subunit isoforms encoded by different genes (beta3A and beta3B, mu3A and mu3B, and sigma3A and sigma3B).
Identifier: GO:0030123
Parent terms: is a AP-type membrane coat adaptor complex
Aspect: cellular component
Evidence codes: IBA biological aspect of ancestor; IDA direct assay; IEA electronic annotation; ISO sequence orthology; NAS non-traceable author statement

Genes annotated directly (14):
- Ap3b1 (adaptor-related protein complex 3, beta 1 subunit): part of, NAS PMID:9151686; IEA
- Ap3b2 (adaptor-related protein complex 3, beta 2 subunit): part of, NAS PMID:9151686; IEA
- Ap3d1 (adaptor-related protein complex 3, delta 1 subunit): part of, NAS PMID:9151686; IEA; IBA
- Ap3m1 (adaptor-related protein complex 3, mu 1 subunit): part of, NAS PMID:9151686; IBA
- Ap3m2 (adaptor-related protein complex 3, mu 2 subunit): part of, NAS PMID:9151686; IBA
- Ap3s1 (adaptor-related protein complex 3, sigma 1 subunit): part of, NAS PMID:9151686; IEA; ISO
- Ap3s2 (adaptor-related protein complex 3, sigma 2 subunit): part of, NAS PMID:9151686; IEA; ISO
- Oca2 (oculocutaneous albinism II): part of, ISO PMID:22718909
- Vps11 (VPS11, CORVET/HOPS core subunit): colocalizes with, IDA PMID:21411634
- Vps16 (VSP16 CORVET/HOPS core subunit): colocalizes with, IDA PMID:21411634
- Vps18 (VPS18 CORVET/HOPS core subunit): colocalizes with, IDA PMID:21411634
- Vps33a (VPS33A CORVET/HOPS core subunit): colocalizes with, IEA; ISO
- Vps39 (VPS39 HOPS complex subunit): colocalizes with, IDA PMID:21411634
- Vps41 (VPS41 HOPS complex subunit): colocalizes with, IEA; ISO
